GO term: arginine-tRNA ligase activity
Species: Mus musculus
Database: Gene Ontology annotations
Description: Catalysis of the reaction: ATP + L-arginine + tRNA(Arg) = AMP + diphosphate + L-arginyl-tRNA(Arg).
Identifier: GO:0004814
Synonyms: arginyl-tRNA synthetase activity
Parent terms: is a aminoacyl-tRNA ligase activity
Aspect: molecular function
Evidence codes: IBA biological aspect of ancestor; IEA electronic annotation; IMP mutant phenotype; ISO sequence orthology; ISS sequence or structural similarity

Genes annotated directly (3):
- Rars2 (arginyl-tRNA synthetase 2, mitochondrial): enables, IEA; ISS; IBA; ISO
- Dalrd3 (DALR anticodon binding domain containing 3): enables, IEA
- Rars1 (arginyl-tRNA synthetase 1): enables, IMP PMID:12060739; IEA; ISS; IBA; 1 more
